Organism: Homo sapiens
Source: ChEA3 tissue library, brain
Content: genes co-expressed with the factor in samples of this tissue

Co-expressed genes (300):
RP11-667F9.1, RP11-468N14.11, AK3P4, RPL6P5, KIR2DL4, HSPE1P13, RP13-346H10.2, AKT3, RANP7, FAM106C, KLRF1, MAP2, LTV1P1, RP1-128O3.5, RP11-434J24.2, RP11-235G24.2, LRRC7, CSRNP3, FAT3, ERC2, LRP1B, GRIN2B, HERC1, NBEA, APC,
ZDBF2, ARHGAP5, DST, ANK2, CAVIN4, NRSN1, ZNF483, ADGRB3, VPS13C, FUT9, CLASP2, CSMD3, TTC3, EPHA6, DGKI, GUCY1A2, RALGAPA1, MYCBP2, ANKRD36BP2, BIRC6, PLCG2, SLC8A1, GRIA2, BTBD8, PAK3,
KPNA5, CDKL5, ADGRL3, ERBB4, KLHL24, NF1, BLTP1, TAOK1, PCDH9, ARHGEF12, MAN1A2, MYO9A, NRXN1, PJA2, AP000769.1, BLOC1S6, ATRNL1, TULP4, WDFY3, DMXL2, NFE2L3P1, NEDD4, SPTBN1, TMOD2, SCN3A,
TNIK, KCNH5, MACF1, TMEM132B, RYR2, NAV3, NTRK3, SACS, ARHGAP20, RPL39P29, FAM169A, SYNE1, ATP2B1, RGPD6, RIMS1, RIMBP3, PCLO, SYT16, RLIM, GRM7, MYO5A, TTN, NDUFS1, CHL1, SMG1P1,
DOK6, CCSER1, WDPCP, PCM1, RABGAP1L, RP11-44N12.4, TBC1D8B, TMEM45A, ANK3, DNAH7, ATP9B, LYST, RUFY3, GXYLT1P3, ROBO2, SULT1B1, CACNA1E, DDX6, WDR74, KIDINS220, AKAP11, DLG2, ALMS1, SLC1A2, GABRA4,
STXBP5, EML2, LRRTM2, UBR3, XKR4, HIPK3, VPS13A, HOMER1, NATD1, FRY, CACNA2D1, SHC3, RAPGEF2, KALRN, PEG3, ZYG11B, PLCB1, CCDC88A, PDE4D, PPP1R9A, RP11-586K12.13, ASH1L, DGKB, DCLK1, RPAP2,
DMD, HIVEP2, SMG1P3, DOP1A, SGIP1, RYR3, TMSB4XP6, FTO, BRAF, CNTN4, TRPC5, LMBRD2, CAMSAP2, GABRA2, OGA, VCPIP1, PLPPR4, PPFIA2, FAM241A, SCN2A, MDGA2, SERTAD4BP, UNC80, UBE3A, GRM5,
FSIP2, HECTD1, SLC4A10, AKAP6, ZNF638, VPS13D, PPM1A, KCTD16, CEP170, ARAP2, CSMD1, FRK, RB1CC1, SAMD12, JAK2, C4orf50, ROCK2, BMPR2, PCNX1, NEGR1, GAPDHP62, TRIM2, GRIK2, STXBP5L, SMARCA2,
FRMPD4, ADGRV1, B4GALNT2, WDR17, PTPN4, NALCN, CPEB4, ANKRD36, ATXN1, PDE4DIP, CPLANE1, FAM106A, ARHGAP21, CFAP54, MRTFB, ZNF460, OPA1, GABRB1, FBXW7, DOCK4, GRIA3, KIF5C, RGPD8, CCDC7, NPM1P29,
KCNA4, EXOC6B, LHX8, LSAMP, ATP13A4, WDR35, DYNC1H1, RP11-345F18.1, SATB2, RP11-454P7.3, ATP8A1, NDST3, NBAS, RANBP2, CHD9, OTOGL, EPS15, ZNF727, CREBRF, FLRT2, KCNH7, KIAA1328, FAM171B, ASTN2, CACNB4,
DZIP3, LONRF2, AC090625.1, ASB3, ZMYM2, FRRS1L, PREX2, PGM2L1, CDH9, HECW2, TMEM170B, LPIN2, NFAT5, MIPOL1, USP34, AKAP5, RAB3C, LNPEP, JMJD1C, NSFP1, GRIN2A, MATR3, VPS13B, MED13, DNAJC10,
MAGI2, TMEM212, IQCJ, TMEM182, MGA, BRWD1, B3GALT2, PIK3R1, KCNV1, SMG1, ADAM32, TRPS1, IL1RAPL1, GOLGB1, KCNMA1, USP33, MAPK9, MEF2C, MAPK10, ZSCAN30, MIB1, OSBPL8, SCN1A, KCTD10P1, DCHS2

Transcription factor: ZNF91 (zinc finger protein 91)
